sister chromatid cohesion
Schizosaccharomyces pombe, Gene Ontology annotations

The cell cycle process in which the sister chromatids of a replicated chromosome become tethered to each other.

Identifier: GO:0007062
Synonyms: cohesion-mediated DNA tethering
Parent terms: is a cell cycle process; is a chromosome organization
Child terms with annotated genes: mitotic sister chromatid cohesion (17); establishment of sister chromatid cohesion (8); maintenance of sister chromatid cohesion (16); meiotic sister chromatid cohesion (18); centromeric sister chromatid cohesion (15)
Aspect: biological process
Evidence codes: IBA biological aspect of ancestor; IEA electronic annotation

Genes annotated directly (5):
- psc3 (mitotic cohesin complex non-SMC subunit Psc3): involved in, IBA; IEA
- psm1 (cohesin subunit Psm1): involved in, IEA; IBA
- rad21 (mitotic cohesin complex non-SMC subunit Rad21): involved in, IEA
- rec11 (meiotic cohesin complex STAG protein Rec11): involved in, IBA; IEA
- rec8 (meiotic cohesin complex kleisin subunit Rec8): involved in, IEA; IBA

Further genes annotated to more specific terms (27):
dcc1, spc7, hta1, hta2, pds5, plo1, mph1, wpl1, ssl3, ppa2, eso1, paa1, moa1, chl1, sgo1, mis4, ctf8, par2, swi6, psm3, sor1, snf21, sgo2, SPOM_SPAC9G1.08C, bub1,
par1, naa50
